Organism: Mus musculus
Source: MSigDB 2026.2.Mm, GO biological process

Members (7):
- Scn11a (sodium channel, voltage-gated, type XI, alpha)
- Ptger3 (prostaglandin E receptor 3 (subtype EP3))
- Kit (Kit proto-oncogene receptor tyrosine kinase)
- Ghrl (ghrelin)
- Kcnma1 (potassium large conductance calcium-activated channel, subfamily M, alpha member 1)
- Ghsr (growth hormone secretagogue receptor)
- Ptger4 (prostaglandin E receptor 4 (subtype EP4))

Gene list: GOBP_SMALL_INTESTINE_SMOOTH_MUSCLE_CONTRACTION
small intestine smooth muscle contraction
Exact source: GO:1990770
